Atf2 (activating transcription factor 2)
Mus musculus, RegNetwork

Targets (126):
- Bdnf (brain derived neurotrophic factor)
- mmu-miR-5117-5p
- Fosb (Fos B proto-oncogene, AP-1 transcription factor subunit)
- Crtc3 (CREB regulated transcription coactivator 3)
- mmu-miR-3093-3p
- Pdyn (prodynorphin)
- Crh (corticotropin releasing hormone)
- mmu-miR-5129-5p
- mmu-miR-1224-5p
- mmu-miR-124-5p
- Tgfb2 (transforming growth factor, beta 2)
- mmu-miR-9-3p
- Ppp1cb (protein phosphatase 1 catalytic subunit beta)
- Atf2 (activating transcription factor 2)
- mmu-miR-5117-3p
- Camk4 (calcium/calmodulin-dependent protein kinase IV)
- mmu-miR-212-3p
- mmu-miR-208b-3p
- Camk2a (calcium/calmodulin-dependent protein kinase II alpha)
- Crebbp (CREB binding protein)
- mmu-miR-1894-3p
- Tle1 (transducin-like enhancer of split 1)
- mmu-miR-1894-5p
- Crtc2 (CREB regulated transcription coactivator 2)
- Crtc1 (CREB regulated transcription coactivator 1)
- Mapk1 (mitogen-activated protein kinase 1)
- Barx2 (BarH-like homeobox 2)
- Akt3 (Akt serine/threonine kinase 3)
- Akt2 (Akt serine/threonine kinase 2)
- mmu-miR-758-5p
- Mapk3 (mitogen-activated protein kinase 3)
- mmu-miR-329-5p
- mmu-miR-208a-5p
- mmu-miR-10b-5p
- mmu-miR-132-3p
- mmu-miR-329-3p
- mmu-miR-29b-3p
- Ppp1cc (protein phosphatase 1 catalytic subunit gamma)
- Akt1 (Akt serine/threonine kinase 1)
- mmu-miR-29a-3p
- mmu-miR-132-5p
- Pcna (proliferating cell nuclear antigen)
- Arc (activity regulated cytoskeletal-associated protein)
- mmu-miR-323-3p
- mmu-miR-202-3p
- mmu-miR-592-3p
- mmu-miR-10a-3p
- Mir5119 (microRNA 5119)
- mmu-miR-212-5p
- mmu-miR-380-3p
- mmu-miR-693-5p
- mmu-miR-9-5p
- Mapk12 (mitogen-activated protein kinase 12)
- Mapk10 (mitogen-activated protein kinase 10)
- Jdp2 (Jun dimerization protein 2)
- mmu-miR-10b-3p
- mmu-miR-379-3p
- Ss18 (SS18, subunit of BAF chromatin remodeling complex)
- mmu-miR-3076-5p
- Tnf (tumor necrosis factor)
- mmu-miR-219-5p
- mmu-miR-193a-3p
- mmu-miR-124-3p
- Mir6237 (microRNA 6237)
- mmu-miR-1197-5p
- Mapk9 (mitogen-activated protein kinase 9)
- mmu-miR-3093-5p
- Camk2b (calcium/calmodulin-dependent protein kinase II, beta)
- Mir6335 (microRNA 6335)
- Mapk14 (mitogen-activated protein kinase 14)
- Camk2d (calcium/calmodulin-dependent protein kinase II, delta)
- Mir466k (microRNA 466k)
- Ppargc1a (peroxisome proliferative activated receptor, gamma, coactivator 1 alpha)
- mmu-miR-193a-5p
- Ep300 (E1A binding protein p300)
- mmu-miR-1197-3p
- mmu-miR-29b-1-5p
- mmu-miR-323-5p
- mmu-miR-199a-3p
- Sele (selectin, endothelial cell)
- Creb1 (cAMP responsive element binding protein 1)
- mmu-miR-208b-5p
- mmu-miR-299a-3p
- Mapk11 (mitogen-activated protein kinase 11)
- Prkx (protein kinase, X-linked)
- Pparg (peroxisome proliferator activated receptor gamma)
- mmu-miR-1224-3p
- mmu-miR-6418-3p
- Mcl1 (myeloid cell leukemia sequence 1)
- Npy (neuropeptide Y)
- Prkacb (protein kinase, cAMP dependent, catalytic, beta)
- Mapk8 (mitogen-activated protein kinase 8)
- Mir1906-1 (microRNA 1906-1)
- Mir6393 (microRNA 6393)
- mmu-miR-5129-3p
- mmu-miR-3105-3p
- mmu-miR-3076-3p
- mmu-miR-29a-5p
- mmu-miR-199a-5p
- Pou5f1 (POU domain, class 5, transcription factor 1)
- mmu-miR-670-3p
- mmu-miR-411-3p
- mmu-miR-196b-5p
- mmu-miR-411-5p
- mmu-miR-208a-3p
- mmu-miR-299a-5p
- Bcl2 (B cell leukemia/lymphoma 2)
- mmu-miR-670-5p
- mmu-miR-196b-3p
- mmu-miR-379-5p
- Elavl1 (ELAV like RNA binding protein 1)
- Prkaca (protein kinase, cAMP dependent, catalytic, alpha)
- mmu-miR-6418-5p
- mmu-miR-10a-5p
- mmu-miR-592-5p
- Camk2g (calcium/calmodulin-dependent protein kinase II gamma)
- mmu-miR-693-3p
- Mir6352 (microRNA 6352)
- Ppp1ca (protein phosphatase 1 catalytic subunit alpha)
- Mapk13 (mitogen-activated protein kinase 13)
- mmu-miR-3105-5p
- Fos (Fos proto-oncogene, AP-1 transcription factor subunit)
- mmu-miR-380-5p
- mmu-miR-202-5p
- mmu-miR-219-1-3p
- mmu-miR-758-3p
